Organism: Mus musculus
Source: Gene Ontology annotations
Aspect: biological process
Evidence codes: IBA biological aspect of ancestor; IDA direct assay; IEA electronic annotation; IGI genetic interaction; IMP mutant phenotype; ISO sequence orthology; ISS sequence or structural similarity

Genes annotated directly (10):
- Ada (adenosine deaminase): acts upstream of or within, IMP (negatively regulates thymocyte apoptotic process) PMID:11067867; IMP (negatively regulates thymocyte apoptotic process) PMID:16670300
- Blm (Bloom syndrome, RecQ like helicase): acts upstream of or within, IGI with Trp53 PMID:11046052; IMP PMID:11046052
- Bmp4 (bone morphogenetic protein 4): involved in, ISS; IEA; ISO
- Efna1 (ephrin A1): acts upstream of or within, IDA PMID:16547242
- Hif1a (hypoxia inducible factor 1, alpha subunit): acts upstream of or within, IMP PMID:15456877
- Jak3 (Janus kinase 3): involved in, IMP PMID:9973401
- Ptcra (pre T cell antigen receptor alpha): acts upstream of or within, IMP (negatively regulates thymocyte apoptotic process) PMID:15728238 | involved in, IBA
- Rag1 (recombination activating 1): acts upstream of or within, IMP PMID:15728238
- Rorc (RAR-related orphan receptor gamma): involved in, IMP PMID:16148126
- Vhl (von Hippel-Lindau tumor suppressor): acts upstream of or within, IMP PMID:15456877

GO term: negative regulation of thymocyte apoptotic process
Any process that stops, prevents, or reduces the frequency, rate or extent of thymocyte death by apoptotic process.
Identifier: GO:0070244
Synonyms: down regulation of thymocyte apoptosis; down-regulation of thymocyte apoptosis; downregulation of thymocyte apoptosis
Parent terms: is a negative regulation of T cell apoptotic process; is a regulation of thymocyte apoptotic process
Regulates: negatively regulates thymocyte apoptotic process
